Organism: Homo sapiens
Source: Enrichr library DepMap WG CRISPR Screens Broad CellLines 2019
Set type: genes whose CRISPR knockout reduces the fitness of a cancer cell line
Resource: https://depmap.org/

Genes (356):
MYCBP, UBE2S, LCN10, DLX3, BRAT1, TIGD1, LGALS9C, SHMT1, XPA, TRNAU1AP, SOCS3, RSAD1, PRPF39, RANBP3, KDF1, MRPL46, HEXIM1, THRAP3, ACLY, OGFR, API5, DEPDC1, SLBP, H2AC7, XXYLT1,
VPS54, NPM3, AGFG2, NAGLU, GTF3C3, TADA2B, IRF2, ICMT, GLRX3, ZSWIM7, PCSK9, GNB2, SSB, RNF103, LST1, STAMBP, FUBP1, IRF6, GJD3, TNFRSF13B, DYNC1LI2, PLEKHM1, CHAMP1, WASHC5, MAP3K3,
ACACA, PRAC1, PEX1, PPME1, TEKT2, GGNBP2, RHEB, TWF1, CDC25A, DPY30, UBE2C, CENPP, TEAD3, MPO, DPPA2, PUM1, RBM5, RBM33, KIF20A, NT5M, PRR11, LIN54, CHLSN, FASN, PNRC2,
MYO15A, PDK2, COA3, MLX, CCNF, EHBP1L1, AMBRA1, DIPK1A, COX19, LIMD1, RFFL, SMARCA5, ARF1, SLC25A1, PRKAR2A, FANCD2, LTB4R2, PABIR1, XYLT2, COIL, UBE2O, CEP68, NACA2, TECPR2, DCPS,
KIF18B, GPR179, EXTL2, HOXB8, C8orf33, RNASEH2A, SLX9, MBTD1, TGFBRAP1, ATP5PO, CATSPER3, PITRM1, AP1G2, TEFM, KRT17, RAB7A, RRAGA, ADAT3, DTX2, USP19, TRNP1, MAD2L1BP, CCDC144NL, ALX3, ALG8,
OR4F16, UBE2J2, SUDS3, MED31, GUCA2A, WASHC3, SPAG5, PPP1R14B, ALKBH5, L3HYPDH, BTF3, UBE4B, FOXK1, USP6, INS, MYB, ADSS1, CMIP, CAMLG, PXN, CNTNAP1, C19orf25, SCPEP1, COX11, SOX15,
PDCL, EAF1, ATMIN, SLC35G6, TLCD1, FRG1, DYNLT1, PRAMEF17, PCNT, INO80B, RAB18, SLC4A5, WFIKKN2, COXFA4, TRIM37, DND1, CAMSAP2, SREBF1, FLII, KCNK4, NSUN4, UTP6, FOSL1, SAMD14, UBE2Z,
UPF3A, H2BC10, MTRNR2L1, ARID2, EFR3A, ACTG1, SREK1, ARID3A, CHRND, RASGRP2, NEMF, DPPA5, FIS1, TRAF2, CIAO2A, HMGXB3, UQCC2, ATP6V0A1, ASPM, BRD8, DAXX, FGFR1OP2, WBP1L, SPACDR, POC1A,
KLF5, TUBB4B, HOXB9, PIGH, RAC3, LIG3, OXSM, ZBTB39, PCM1, VWA1, NSRP1, NGLY1, PCED1B, ARF6, EIF4E2, HCRTR1, PEF1, SGPP1, OST4, UCHL5, PRAMEF5, DERL2, GPATCH4, PTMA, LRRC75A,
ST20, RBSN, RBIS, C17orf58, CLDN7, TRIM28, NBPF15, PPP6R3, CCDC182, ADORA2B, UBB, HEATR9, CCDC12, GID4, INPP5K, SNRPB2, ANKS6, NISCH, BRIP1, TMEM64, CEP295, PFDN4, PLAA, PROCA1, COA8,
TEPSIN, WDR54, SPAG9, SMARCA4, MEMO1, SIVA1, PAXIP1, KPNA6, RHOA, TBC1D28, LINC02875, PTAR1, ITGA9, RNF31, DNAJB6, IL12RB2, PDZK1IP1, ARL5C, UFSP2, MZF1, DNAJA1, CCNC, TRIT1, KHSRP, CLUH,
VPS39, PILRA, LSM10, FBXW11, RAB1B, BRD1, PSMF1, RHPN1, SMG8, RPUSD4, ARHGEF7, PARD6G, GIGYF2, TUBD1, GTSE1, PCNX3, ATP5MC1, WASHC4, TUBG2, NDUFS1, LIN52, SEC23IP, TVP23C, TMT1A, CLK2,
ZNF511, BRI3, STN1, ATPAF2, DNAJC5G, NDUFB3, RFWD3, GPR61, CTDSPL2, KIF2C, TMEM240, CBFB, TYMS, USP14, ACSL3, ADNP, OR4D2, ASCL5, DOLPP1, VPS8, TMEM82, CHUK, STRA13, CSH2, FAM89B,
CCDC144A, RASD1, CDK12, UBIAD1, CTNND1, KLF7, PPHLN1, LYZL4, CTNNA1, VPS45, OGA, RELA, CACNA1G, UBE2G2, MSL1, RRAGC, GTF2H2, SLC35B2, KIF15, TRIP13, SMARCC1, DGKE, DRG2, BBLN, KRAS,
LRIF1, DDI2, OR4D1, PIP5K1A, APC, ZFP36L1

Set: SCC-4
